Organism: Nakaseomyces glabratus CBS 138
Source: Candida Genome Database phenotype annotations

Genes whose perturbation gives this phenotype (3):
- SGF11 (SAGA histone acetyltransferase complex subunit SGF11): null, haploid, classical genetics, Histone H2B deubiquitination is defective in mutant PMID:37844959
- SUS1 (Sus1p): null, haploid, classical genetics, Histone H2B deubiquitination is defective in mutant PMID:37844959
- UBP8 (ubiquitin-specific protease UBP8): null, haploid, classical genetics, Histone H2B deubiquitination is defective in mutant PMID:37844959

Phenotype: protein/peptide modification: abnormal
The covalent modification of a specified protein.
